Other pulmonary inflamation or edema
Homo sapiens, Enrichr library PheWeb 2019

Set type: genes mapped to variants associated with a trait
Resource: http://pheweb.sph.umich.edu/

Genes (19):
ADAMTS5, CCN3, CMPK2, CRBN, EIF4G3, ENPP2, FILIP1, HLA-C, JAML, LPP, MIR3667HG, PEX5L, POLR1F, PRDM9, PTS, RERGL, SLITRK5, TBC1D32, TMEM196
